Organism: Homo sapiens
Source: Human Protein Atlas

Genes (104):
- ACE2 (angiotensin converting enzyme 2): (cancer enhanced, 6.3 nTPM)
- ANGPT2 (angiopoietin 2): (cancer enhanced, 10.4 nTPM)
- ANKRD34B (ankyrin repeat domain 34B): (group enriched, 3.6 nTPM)
- ATP6V1B1 (ATPase H+ transporting V1 subunit B1): (cancer enhanced, 9.8 nTPM)
- BCL6B (BCL6B transcription repressor): (cancer enhanced, 3.2 nTPM)
- C2CD4B (C2 calcium dependent domain containing 4B): (cancer enhanced, 1.0 nTPM)
- CBLIF (cobalamin binding intrinsic factor): (cancer enriched, 1.0 nTPM)
- CCL26 (C-C motif chemokine ligand 26): (cancer enriched, 77.0 nTPM)
- CDH5 (cadherin 5): (cancer enhanced, 12.0 nTPM)
- CDH6 (cadherin 6): (cancer enhanced, 81.5 nTPM)
- CEACAM7 (CEA cell adhesion molecule 7): (cancer enhanced, 3.2 nTPM)
- CILP (cartilage intermediate layer protein): (group enriched, 2.8 nTPM)
- CLCA1 (chloride channel accessory 1): (cancer enriched, 27.7 nTPM)
- CLDN11 (claudin 11): (cancer enhanced, 29.3 nTPM)
- CLDN16 (claudin 16): (group enriched, 120.3 nTPM)
- CLEC4E (C-type lectin domain family 4 member E): (group enriched, 9.6 nTPM)
- CLIC5 (CLIC family member 5): (cancer enhanced, 13.8 nTPM)
- COL26A1 (collagen type XXVI alpha 1 chain): (cancer enhanced, 24.1 nTPM)
- COMP (cartilage oligomeric matrix protein): (group enriched, 12.3 nTPM)
- CP (ceruloplasmin): (cancer enhanced, 45.2 nTPM)
- CPLX3 (complexin 3): (cancer enhanced, 8.9 nTPM)
- CRYAB (crystallin alpha B): (cancer enhanced, 273.3 nTPM)
- DCAF12L1 (DDB1 and CUL4 associated factor 12 like 1): (group enriched, 3.1 nTPM)
- DCDC2 (doublecortin domain containing 2): (cancer enhanced, 38.7 nTPM)
- DEFB1 (defensin beta 1): (cancer enhanced, 43.5 nTPM)
- DPPA2 (developmental pluripotency associated 2): (group enriched, 6.8 nTPM)
- DSC1 (desmocollin 1): (cancer enriched, 6.4 nTPM)
- DSG1 (desmoglein 1): (cancer enhanced, 3.3 nTPM)
- ECSCR (endothelial cell surface expressed chemotaxis and apoptosis regulator): (cancer enhanced, 15.8 nTPM)
- EMX2 (empty spiracles homeobox 2): (group enriched, 13.2 nTPM)
- ESM1 (endothelial cell specific molecule 1): (cancer enhanced, 67.4 nTPM)
- FAM107A (family with sequence similarity 107 member A): (cancer enhanced, 12.5 nTPM)
- FGF18 (fibroblast growth factor 18): (group enriched, 35.7 nTPM)
- FILIP1 (filamin A interacting protein 1): (cancer enhanced, 3.0 nTPM)
- FLG (filaggrin): (group enriched, 31.0 nTPM)
- FOLR1 (folate receptor alpha): (cancer enhanced, 85.2 nTPM)
- GJA4 (gap junction protein alpha 4): (cancer enhanced, 1.6 nTPM)
- GKN2 (gastrokine 2): (group enriched, 3.0 nTPM)
- GPR4 (G protein-coupled receptor 4): (group enriched, 1.8 nTPM)
- GPX3 (glutathione peroxidase 3): (cancer enhanced, 198.7 nTPM)
- HOXD1 (homeobox D1): (cancer enhanced, 3.8 nTPM)
- IGFBP1 (insulin like growth factor binding protein 1): (cancer enhanced, 50.4 nTPM)
- IMPG2 (interphotoreceptor matrix proteoglycan 2): (group enriched, 2.2 nTPM)
- INS (insulin): (group enriched, 2.2 nTPM)
- KLHL14 (kelch like family member 14): (cancer enhanced, 10.6 nTPM)
- KLK13 (kallikrein related peptidase 13): (cancer enhanced, 6.6 nTPM)
- KLK7 (kallikrein related peptidase 7): (group enriched, 27.9 nTPM)
- LIMS3 (LIM zinc finger domain containing 3): (cancer enhanced, 3.1 nTPM)
- LIX1 (limb and CNS expressed 1): (cancer enhanced, 11.4 nTPM)
- LMO3 (LIM domain only 3): (cancer enhanced, 19.1 nTPM)
- M1AP (meiosis 1 associated protein): (cancer enhanced, 5.1 nTPM)
- MAL (mal, T cell differentiation protein (MAL blood group)): (cancer enhanced, 68.6 nTPM)
- MEOX1 (mesenchyme homeobox 1): (group enriched, 14.0 nTPM)
- MSLN (mesothelin): (cancer enhanced, 100.1 nTPM)
- MSLNL (mesothelin like): (cancer enhanced, 3.3 nTPM)
- MT1M (metallothionein 1M): (cancer enhanced, 27.8 nTPM)
- MUC16 (mucin 16, cell surface associated): (cancer enhanced, 15.7 nTPM)
- MUCL3 (mucin like 3): (group enriched, 11.8 nTPM)
- NAPSA (napsin A aspartic peptidase): (cancer enhanced, 32.3 nTPM)
- NID2 (nidogen 2): (cancer enhanced, 50.3 nTPM)
- NPR1 (natriuretic peptide receptor 1): (cancer enhanced, 7.8 nTPM)
- NTS (neurotensin): (cancer enhanced, 348.2 nTPM)
- OSCAR (osteoclast associated Ig-like receptor): (group enriched, 2.5 nTPM)
- PADI1 (peptidyl arginine deiminase 1): (group enriched, 9.2 nTPM)
- PAX2 (paired box 2): (group enriched, 5.4 nTPM)
- PAX8 (paired box 8): (group enriched, 135.6 nTPM)
- PDZRN4 (PDZ domain containing ring finger 4): (cancer enhanced, 1.6 nTPM)
- PLAAT5 (phospholipase A and acyltransferase 5): (cancer enhanced, 1.5 nTPM)
- PLVAP (plasmalemma vesicle associated protein): (group enriched, 6.0 nTPM)
- PREX2 (phosphatidylinositol-3,4,5-trisphosphate dependent Rac exchange factor 2): (group enriched, 2.9 nTPM)
- PRL (prolactin): (group enriched, 6.5 nTPM)
- PTGS1 (prostaglandin-endoperoxide synthase 1): (cancer enhanced, 30.4 nTPM)
- PTPRR (protein tyrosine phosphatase receptor type R): (cancer enhanced, 10.4 nTPM)
- RBP2 (retinol binding protein 2): (group enriched, 21.0 nTPM)
- RGS8 (regulator of G protein signaling 8): (cancer enhanced, 7.3 nTPM)
- RNF186 (ring finger protein 186): (cancer enhanced, 1.0 nTPM)
- RXFP1 (relaxin family peptide receptor 1): (group enriched, 23.1 nTPM)
- SERPIND1 (serpin family D member 1): (group enriched, 66.9 nTPM)
- SIM1 (SIM bHLH transcription factor 1): (cancer enhanced, 1.9 nTPM)
- SLC10A2 (solute carrier family 10 member 2): (cancer enriched, 2.5 nTPM)
- SLC12A3 (solute carrier family 12 member 3): (cancer enhanced, 6.3 nTPM)
- SLC34A2 (solute carrier family 34 member 2): (cancer enhanced, 115.1 nTPM)
- SLC6A12 (solute carrier family 6 member 12): (group enriched, 4.2 nTPM)
- SOX17 (SRY-box transcription factor 17): (group enriched, 38.3 nTPM)
- SPOCK2 (SPARC (osteonectin), cwcv and kazal like domains proteoglycan 2): (cancer enhanced, 140.6 nTPM)
- SPON1 (spondin 1): (group enriched, 127.8 nTPM)
- TACR1 (tachykinin receptor 1): (group enriched, 1.2 nTPM)
- TCN1 (transcobalamin 1): (cancer enhanced, 40.4 nTPM)
- TIE1 (tyrosine kinase with immunoglobulin like and EGF like domains 1): (group enriched, 18.9 nTPM)
- TMEM100 (transmembrane protein 100): (cancer enhanced, 49.8 nTPM)
- TMEM252 (transmembrane protein 252): (group enriched, 1.0 nTPM)
- TNFRSF11B (TNF receptor superfamily member 11b): (cancer enhanced, 54.6 nTPM)
- TNNC1 (troponin C1, slow skeletal and cardiac type): (cancer enhanced, 94.2 nTPM)
- TRBV5-4 (T cell receptor beta variable 5-4): (group enriched, 1.1 nTPM)
- TRIM43 (tripartite motif containing 43): (cancer enhanced, 1.0 nTPM)
- TRPC6 (transient receptor potential cation channel subfamily C member 6): (cancer enhanced, 1.4 nTPM)
- UPK3B (uroplakin 3B): (cancer enhanced, 49.5 nTPM)
- VGLL2 (vestigial like family member 2): (group enriched, 19.3 nTPM)
- VTCN1 (V-set domain containing T cell activation inhibitor 1): (cancer enhanced, 27.5 nTPM)
- WFDC2 (WAP four-disulfide core domain 2): (cancer enhanced, 312.2 nTPM)
- WNT1 (Wnt family member 1): (cancer enriched, 10.0 nTPM)
- WNT7A (Wnt family member 7A): (cancer enhanced, 23.8 nTPM)
- WT1 (WT1 transcription factor): (cancer enhanced, 9.0 nTPM)
- XAGE2 (X antigen family member 2): (cancer enhanced, 12.4 nTPM)

Gene class: Elevated expression in ovarian cancer (cell line group)
